Organism: Homo sapiens
Source: Harmonizome dataset Klijn et al., Nat. Biotechnol., 2015 Cell Line Gene CNV Profiles
Set type: cell line
Association: gene-cell line associations by copy number variation of gene across cell lines
Measurement: copy number variation by microarray

High copy number (1639):
IL1RAP P3H2 LINC00488 C3orf85 OR5H14 OR5AC2 OR5H1 GABRR3 DPPA2 OR5H6 OR5H15 LINC00879 LOC100287290 RARRES1 MFSD1 IFT80 MIR15B TRIM59 MIR16-2 SMC4 C3orf80 OR5H2 MIR944 IL12A SCHIP1
EMB ABI3BP MIR4445 TP63 PODXL2 MCM2 TPRA1 DNAJB8 DNAJB8-AS1 GATA2 ABTB1 IQCJ-SCHIP1 EEFSEC B3GAT1 HACD2 MYLK MYLK-AS1 CHCHD6 MIR4447 GFM1 IQCJ TFG ARB2BP PCNP TRMT10C
MIR3919 LXN KPNA4 SCARNA7 GLB1L2 SENP7 TOMM70 NIT2 CCDC14 TUSC7 MLF1 PLXNA1 EPHA6 ALDH1L1-AS2 MIR5002 DPPA4 LINC01205 LOC100132481 CCDC50 ROPN1 UTS2B NUP210P1 CLDN1 NR1I2 ZBTB11
TMEM207 CD99 C3orf22 TXNRD3 IMPG2 CYP4F35P GMNC SNAR-I LNP1 SHOX2 LOC100287852 PKNOX2 TYRP1 ZBTB11-AS1 RPL24 CFAP91 NTM ALDH1L1 PDCL3P4 CLDN16 LINC00901 RUVBL1 SEC22A B4GALT4 MORC1-AS1
MORC1 CCDC171 CEP97 COPG1 RNU6-14P CNBP ISY1 ISY1-RAB43 RAB43 LOC100506331 EPHB1 NXPE3 MYH15 MGLL CCNL1 B3GAT1-DT LOC90246 POGLUT1 TIMMDC1 MIR198 FREM1 TMEM39A CER1 VEPH1 H1-10
PIEZO2 CD80 KIRREL3 SLC66A1LP ARHGAP31 PTX3 RAB7A LINC00881 LINC00880 CIP2A DZIP3 PRR23E IGSF9B MIR4697 HHLA2 ADGRG7 LINC01565 CRYBG3 LOC644662 OR5K4 SEC61A1 KBTBD12 RPN1 PDIA5 LOC151760
FAM157A IFT57 RSRC1 DLGAP1-AS3 NECTIN3-AS1 NECTIN3 ZPLD1 CD47 HMCES OR5K3 SPSB4 RIOX2 TMEM45A GP9 RFX3 DSERG1 SDCBP UBXN2B CYP7A1 PTPRD PYDC2 KDM4C NCAPD3 JAM3 CHST13
UPK1B GSK3B ARL6 BBX ZXDC C3orf36 UROC1 GPR156 LRRC58 LINC00882 CFAP100 PSIP1 PLA1A ADPRH KALRN LOC389705 TEX55 SRPRB LOC100128239 VPS26B RNU6-26P POLQ CMSS1 DUBR THYN1
LOC100130507 H1-10-AS1 NSMAF CCDC54 GLB1L3 ACAD8 SLC41A3 KLF15 DZIP1L A4GNT CFAP100-DT FILIP1L SLC37A2 COL8A1 FSTL1 ST3GAL6 ST3GAL6-AS1 ALDH1L1-AS1 LINC00973 MIR3921 LOC152225 OR5K1 OR5K2 IGSF11-AS1 SEMA5B
PPP2R3A CLDN18 EFCC1 LOC100132731 CFAP92 ACAD9 LOC653712 GPR15 CLDND1 NFKBIZ DCBLD2 IGSF11 CPNE4 FGF12 TF ROBO3 ROBO4 BOC HEPACAM NTM-AS1 TRIM42 HEPN1 RAB6B SPATA19 GUCA1C
NFIB MIR5704 FBXO40 MPDZ HCLS1 CASR GOLGB1 ANKK1 TOX ROPN1B ANKRD18DP TMEM218 CD86 ARGFX COX17 POPDC2 PARP14 OSTN DLGAP1-AS5 LINC00583 HSPBAP1 RLN1 LINC00900 NEK11 MRPL3
SNORA58 SPICE1 KIRREL3-AS2 DRD2 ZBTB20-AS2 MIR4796 CFAP44 LURAP1L CFAP44-AS1 LINC02873 COL6A5 LINC00635 OPCML TBC1D23 COL6A6 CD96 NUDT16L2P LOC339874 RETNLB CPOX TECTA MIR548AB PIK3R4 MIR567 LINC01210
SOX14 LMLN TTC12 FAM86JP CLSTN2 NDUFB4 CDV3 ITGB5 TMCC1 UMPS MIR544B NME9 CSTA PXYLP1 FXYD2 ALG1L1P ILDR1 ZBED2 MIX23 SLCO2A1 ARMC8 TMPRSS13 DBR1 ZDHHC21 SCN2B
PLCXD2 LINC01235 FAM162A WDR5B KPNA1 LSAMP PARP15 PARP9 SIDT1 LOC729173 FOXL2NB FOXL2 NRGN DTX3L VSIG2 ESAM TOPBP1 LINC00636 MSANTD2 LOC100130428 LOC100507283 RLN2 MIR4446 C3orf52 MSL2
SLC25A36 INSL6 NUDT16 MRAS LOC729305 CCDC80 TMCC1-DT HGD ZIC4 APOA5 FXYD6-FXYD2 ASTE1 ZPR1 BTLA SLC35A5 ATG3 ATP2C1 CDC50CP MIR3167 KIRREL3-AS3 ESYT3 MIR4789 IL20RB SORL1 DNAJC13
NPHP3-AS1 GCSAM GTPBP8 NECTIN1 DMRT3 RMP64 TMPRSS7 CBLB KCNJ5-AS1 KCNJ5 ADAMTS8 LSAMP-AS1 PHLDB2 GTF2E1 MIR4301 RABL3 ST14 LOC100507431 USF3 SNX19 FXYD6 TMPRSS5 LOC100507210 PRR23A PRR23B
PRR23C NMNAT3 BPESC1 ZNF202 PLCZ1 GRAMD1B XXYLT1 MIR3137 INSL4 ADAMTS15 DMRT1 DOCK8 MUC13 BUD13 SENCR ZIC1 TRIM29 RYK LOC440982 COPB2 SCN4B APOC3 APOA1 ACAD11 FLI1
SIAE SNORD66 EIF4G1 ACKR4 MRPS22 DVL3 APOA4 RBP2 CAPZA3 SIK3-IT1 SPA17 SC5D LOC100507291 PISRT1 RBP1 CCDC191 ZDHHC23 FYRD1 PATE4 SCN3B SIK3 ALCAM JAML LDLRAD4 FAM131A
KANK1 QTRT2 NPHP3-ACAD11 CCDC15 DMRT2 NSUN3 L3MBTL4 ETS1 TMPRSS4 THY1 ZBTB44 ZBTB38 DIPK2A TMEM108 MIR4526 HYLS1 PUS3 FEZ1 MGC39545 PATE2 NCAM1 DLGAP1 PATE1 PATE3 MIMS1
RNMT ALG1L2 MIR4493 ABHD10 TRH TAGLN3 LRRC30 SLC15A2 KCNJ1 LINC01192 IQCB1 PDE3A ARVP6125 EAF2 LOC100128242 COL6A4P2 HTR3B OR6M1 LOC100129297 STT3A ACRV1 EI24 NCAM1-AS1 PCCB GRAMD1C
FAM86HP PANX3 CHEK1 RECQL PIK3CB USP28 C11orf71 RBM7 UBA5 JAK2 MPZL3 CADM1 OAF TP53AIP1 ZW10 CLDN25 CD200R1 REXO2 POU2F3 NFRKB NPHP3 STXBP5L OR6X1 HEG1 LOC256374
FAIM PROS1 USP2-AS1 ARL13B STX19 TRAT1 DRD3 ZNF80 CEP70 LOC338667 DHFR2 LOC649133 DDX25 UBE4A CD3G BFSP2 ZFPM2 IL10RA GYS2 GOLT1B SPX UBASH3B LOC100131626 CD200R1L OR4D5
OR6T1 OR8D4 MIR5682 MPZL2 KDM5D SNX4 TXLNGY BCORP1 NNMT AMOTL2 VWA5A MIR3976HG TMEM225 TTTY14 CRTAM NAA50 TIGIT SLC49A4 CLCN2 LOC100129550 MIR548I1 KY CD200 PRDM10 SLC9C1
LOC100507548 TMSB4Y NCK1 ATP5MG CD24 SLC35G2 HSFY2 TTTY9A OR8B8 FAM41AY2 HSFY1 FAM224A TTTY9B XKRYP7 CDY2A FAM41AY1 FAM224B CDY2B XKRY OSBPL11 MC5R CD3D EPHB3 PTPRM BARX2
ZNF148 TLCD5 SLC9A9 MIR100HG SLCO1B3 EPB41L3 MAP6D1 LDLRAD4-AS1 BLID MIR125B1 LOC648570 ARHGEF12 EIF2B5 SDHD TIMM8B TEX12 IL18 CDON LOC100507165 CD3E SMIM35 UTY NXPE1 GNAL OR10S1
CFAP68 FDXACB1 SLC35G4 NXPE4 NKAPD1 STAG1 ZBTB20-AS1 ZBTB20 AKAIN1 BCO2 LOC100506393 LINC00668 POLR2H MGC24103 LAMA1 ATP6V1A ACP3 TMEM200C SMARCA2 BNC2 SLCO1C1 KCNV2 MC2R USP9Y AGTR1
PARL LDHB CEP63 MIR100 MIRLET7A2 MIR3976 TTC39B OR8B2 OR8B3 DDX3Y ARHGAP28 MIR5190 JHY PYROXD1 OR8B4 APLP2 OR8G1 NLGN4Y MIR4448 NLGN4Y-AS1 SLC12A8 TTTY15 LRRC15 VCY VCY1B
OR8B12 GAP43 CRYAB C11orf52 PIH1D2 DLAT DIXDC1 HSPB2-C11orf52 HSPB2 MIR4788 ANAPC13 ALG9 PUM3 ZBTB14 LINC00667 LINC00526 NAPG THPO MIR5092 ABCC5 OVCH1 VLDLR OR10G4 OR10G9 IMPA2
OR10G8 ZNF519 AFG3L2 OR8A1 LINC01387 SLCO1A2 DOCK8-AS1 PRDM10-DT OR10G7 CHMP1B APCDD1 KLHL6 MIR4317 ZNG1A WASHC1 DDX11L5 FAM138C MIR1302-9 FOXD4 ARHGAP32 VLDLR-AS1 OR8G2P PTS CHRD LOC100506870
OR8G5 PLET1 NXPE2 YEATS2 MIR568 CPN2 HTR3D CEP192 LOC100507461 OR8D2 LOC340113 VAPA IAPP PRELID3A SDHAP2 KBTBD3 AASDHPPT ABCC5-AS1 ANKRD49 MRE11 GPR83 MIR548L MIR101-2 RCL1 TMEM44
CMAS GP5 TM4SF19 TM4SF19-DYNLT2B LINC00887 DGKG MUC4 MPPE1 PPP2R1B SLCO1B7 SNAPC3 CASP12 KCNJ8 TMEM44-AS1 ERGIC2 LOC643733 SEH1L IZUMO1R ABCC9 APOD ETNK1 HTR3E POGLUT3 DYNLT2B SLCO1B1
PANX1 SLC51A CUL5 GLIS3 LOC646730 LOC100507389 TARS1 ATP1B3 PPP1R2 DIO2 HEPHL1 FAT3 C11orf97 TUBB6 GPR87 RNF7 EXPH5 GRIA4 TXNDC2 CPB1 MSANTD4 OR8D1 DHX36 HTR3C PLSCR4
C18orf61 SLC1A1 PLOD2 ZDHHC19 LOC100508227 KLHL24 GRK7 NPAT PAQR9 DMAC1 BCL6 LOC100131635 PCYT1A TYMS CASP4 SIK2 GACAT2 GYG1 RAB31 HLTF LAYN SLC9A9-AS1 PLPP6 PLSCR2 LOC440981
ARHGEF26 C2CD5 LINC00885 LOC100192426 RTP4 P2RY13 ATM IL33 MASP1 ACAT1 TPD52L3 RASA2 CASP5 LSG1 SPATA6L VSTM5 LOC100505920 CIDEA C11orf65 RTP2 LOC100289361 RPL39L UBXN7 TYMSOS PLSCR1
B3GNT5 DIO2-AS1 ANKRD62 SDHDP1 VPS8 ENOSF1 PDCD1LG2 P2RY1 CHST2 RTP1 GLDC RAB12 SPIRE1 PIWIL4 MTCL1 FAM43A SRSF8 LOC100507391 CNOT2 SLC35F2 ENDOD1 ALKBH8 PLGRKT CPA3 CARD17P
MIR570 PCOLCE2 CARD18 SLN HLTF-AS1 ANKRD20A5P ROCK1P1 MED17 RAB39A NMD3 MIR570HG ETV5 P2RY14 GPR149 TENM4 U2SURP MCF2L2 FUT4 CASP1 CARD16 PSMG2 MAGEF1 FAR2 ELMOD1 CEP76
GK5 MAML2 LOC729915 MAP3K13 ATP13A3-DT LOC100505710 LOC100506606 TBCCD1 CRYGS DNAJB11 GLIS3-AS1 BEST3 P2RY12 C3orf70 GUCY1A2 LOC100507033 LOC643923 GPR171 SPAG4 FRS2 UHRF2 TFDP2 MIR34C MIR34B CCT2
MIR3913-2 MIR3913-1 KCNAB1-AS2 HOATZ LRRC10 CDC37L1 SST BKGD CD274 SNORA8 SNORA1 SNORA18 MIR1304 SNORA40 TAF1D SNORD6 SNORD5 EHHADH-AS1 NMRAL2P SNORA32 FER1L4 SCARNA9 SNORA25 EHHADH DDX10
PTPN2 ERGIC3 ACAP2 LOC220729 BDH1 AMOTL1 SMCO1 CEP295 SPTSSB ST6GAL1 TRA2B SPEF2 AHSG AK3 COLEC12 ARHGAP20 MLANA TNK2 GMPS RNF168 CETN1 IGSF10 TNK2-AS1 BTG4 OTOL1
MIR708 KCNAB1 LAMP3 ATP13A3 PPM1L TPRG1 TRPC1 ATR C12orf71 ARHGEF26-AS1 MIR548AQ B3GALNT1 SKCG-1 LINC00477 IGF2BP2 LOC253573 CWF19L2 LOC644277 LPP MUC20 FAM76B MME LOC100132078 FLJ42393 LPP-AS2
SLCO2B1 PDGFD LOC100129516 CPNE1 PLCH1 WWTR1 CEP250 USP14 CEP57 PPP4R1 IGF2BP2-AS1 RUBCN RDX FETUB C11orf87 MIR5579 HPS3 MTMR2 NDUFV2 RAB3IP HRG STK38L MYRFL FDX1 TMEM41A
CPSF6 KDM4E MIR1279 CPM RAP2B ANKRD12 BMAL2 RANBP6 MIR4665 C20orf173 PLSCR5 RALBP1 DLG2 MIR922 RASSF8 LYZ LIPH PLS1 CLUL1 BHLHE41 XRN1 MIR920 SLC33A1 MED21 NRROS
KDM4D CWC15 UVRAG-DT HES1 SERP1 GRM5 SNHG33 SENP2 RBM12 CP CNTN5 YEATS4 LOC340107 POU2AF1 TM4SF4 MIR4491 ZC3H12C BRD10 DDI1 MISO1 THOC1 TM7SF3 ANKUB1 GDPD5 NFS1
KCNAB1-AS1 RASSF8-AS1 ERMP1 POU2AF2 FGFR1OP2 SOX5 COLCA1 TYR PTPRB MIR1289-1 POU2AF3 TWSG1 CCDC91 TFRC ARRB1 MIR4797 YES1 RBM39 LOC647323 ROMO1 MIR326 DPPA2P3 LOC100505902 NAALADL2 MCCC1
COMMD2 MIR1261 PFN2 LOC646903 RIC1 LINC02909 CLDN11 RNF13 DRC9 ADCYAP1 LMNTD1 FBXO45 TBL1Y NORAD TMEM183BP LRCH3 WDR53 ADCY5 NOX4 SESN3 INTS13 FGF10 WWTR1-AS1 MIR1260B KCNMB4
AMELY LOC100129203 MIR4693 SDHAP1 XRRA1 DNAJC19 PCDH11X FXR1 DLGAP1-AS2 DLGAP1-AS1 LINC00470 ARHGAP42 FOLH1B FYTTD1 BCAT1 TRIM77 CNBD2 GDF5 PSMD2 LOC100131541 PCDH11Y TBCEL SPCS2 NEU3 TSPY2
TTTY23B FAM197Y9 TTTY7 TTTY1B TTTY21B TTTY8B TTTY2B RPL35A ITPR2 NAA80 LSMEM2 HYAL3 IFRD2 SEMA3B GDF5-AS1 PHF20 LPIN2 SFN GPN2 GNAI2 FNDC3B ZDHHC18 PIGV CCDC39 MIR28
LOC727896 LINC00578 UVRAG LOC100507330 SLC9A1 TRIM49D2 TRIM53AP TRIM51EP TRIM64B TRIM49 TRIM64 UBTFL1 TRIM49C TRIM49D1 MB21D2 TGIF2LY LOC100128164 SEC62 IRAG2 SCAND1 DLG1 OR2AT4 LOC100507537 ADIPOQ TBL1XR1
ADIPOQ-AS1 MYOM1 TGIF1 LOC100505592 MIR569 NAALAD2 SLC38A3 GNAT1 CCDC82 TIPARP-AS1 JRKL LOC645177 JRKL-AS1 ARID1A GAB2 ATP13A5 FLJ46066 BCHE GPATCH3 ARL14 SEMA3F MIR4302 SLC7A14 MIR566 DLG1-AS1
ST8SIA1 USP35 SAMD7 MIR4696 RNF169 MGC2889 MYL12A DYNC2H1 PLAAT1 EIF6 SACK1C KNG1 SCARNA1 MELTF TM4SF1 UQCC1 RPS3 KLHL35 MMP24 MBNL1 GPR160 SNORD15A SNORD15B TMEM14EP LINC02877
CEP19 SNORA81 SNORA4 RFC4 SNORA63 MIR1248 EIF4A2 SNORD2 TM4SF18 LINC00886 ATP13A4 PA2G4P4 TMEM135 PAK2 PPP1R8 TRPC6 PROCR SLC2A2 PGR TIPARP MYL12B CCDC90B EMILIN2 DCUN1D5 NR0B2
MELTF-AS1 LOC100505609 PURPL SOX2 LSP1P3 POLD3 LRRIQ4 LRRC31 GUCY2EP SKIL DCUN1D1 TTC14 CCDC89 RAB38 TSC22D2 RPA2 CHORDC1 MIR5186 MIR3166 TRNP1 OSTCP2 KDF1 TENT5B SSR3 TNIK
THEMIS2 RNU6-42P NUDC PIGX CHRDL2 SOX2-OT FCN3 LCORL MIR3920 CREBZF OPA1-AS1 TPRG1-AS2 RNU6-16P OPA1 MIR4490 PIGZ NCAPG PRKCI MED12L NCBP2AS2 ZBTB16 KCTD21 LRRC34 SYTL2 MBNL1-AS1
DNAI7 SLITRK3 CCDC83 SMPDL3B WDTC1 TMEM126A TMEM126B CDH9 ZBBX MIR3118-3 HSPG2 RPL22L1 XKR8 C1QTNF3 CNKSR1 CATSPER4 ZNF593 LRRC32 TSKU NCBP2 PLD1 CD164L2 ZMAT3 PIK3CA NDUFB5
SNORA70E STX12 FAM76A TMEM212 LOC100506368 CTBP1-DT LOC100130872 WDR49 MYNN WNT11 SI RAB30 IFI6 SENP5 USP13 ANKRD42 TERC ACTRT3 BAGE4 BAGE5 BAGE2 BAGE3 KRAS BAGE LOC100133461
MAEA ATP11B DSCAML1 SERPINI2 PHC3 MAP3K6 KCNMB3 FAM184B SMCHD1 LOC100287896 LIPT2 MRPL47 GRIK4 FAM110D EIF5A2 PTPRU SYTL1 BIRC2 LOC100506282 GPR3 DDIAS ETFRF1 CTBP1 PDCD10 RAB30-DT
ZNF639 CTBP1-AS MIR378D1 ACTL6A BIRC3 EDEM2 TMEM123 DCAF16 USP17L30 LOC100288392 USP17L21 USP17L28 USP17L22 USP17L20 LOC650293 USP17L5 USP17L29 USP17L26 USP17L27 USP17L24 USP17L25 HMX1 USP17L19 USP17L17 USP17L15
USP17L13 USP17L12 USP17L11 USP17L10 USP17L18 FAM90A26 USP17L9P USP17L6P PCF11 KCTD21-AS1 MED28 CROCC ME3 LOC642236 MIR3118-1 ANKRD20A12P WASF2 DNAJC8 PICALM MIR4275 FZD4 MMP13 LOC100506127 THAP12 MIR3118-2
MIR1976 MECR ATP5IF1 RHD MFN1 CTSC AFAP1-AS1 ANGPTL5 METTL4 GNB4 PTAFR PRCP YAP1 RPS6KA1 UBXN11 SRSF4 CEP85 CFAP300 LEKR1 SH3BGRL3 CRMP1 TMTC1 TMEM200B LOC100130746 LDB2
PEX5L RCC1 FGR SNORA73B LAP3 SERPINI1 PHACTR4 LDLRAD2 MMP20 MACO1 ZBTB40 NDC80 TMEM222 PEX5L-AS2 HMGN2 MIR4477B MIR4477A C4orf50 SELENON PDIK1L CAPN5 OMP RHCE EPHA8 NAALADL2-AS3
DHDDS CEP126 AFAP1 EMSY SNORA73A NLGN1 LINC01085 BST1 SLIT2-IT1 SNHG3 MMP3 MMP12 ZBED11 RNU6-48P LOC644961 SESN2 CELA3B FGFBP1 MIR1263 GDPD4 MIR4300 FBXL5 MMP27 MMP8 ARHGAP8
TADA2B CD38 AHDC1 GRPEL1 TBC1D14 TAPT1-AS1 CD52 SYF2 RSRP1 MMP10 CBX3P2 GRM5-AS1 WTAPP1 AADACP1 PRDM16 UVSSA SLC30A2 GOLIM4 TRIM63 TRNAU1AP LOC391636 FGFBP2 DRD5 MMP1 EXTL1
LIN28A LDLRAP1 WFS1 SUCNR1 SLIT2 LOC646471 MTFR1L RAB42 SNORD99 SNORA61 SNHG12 SNORA16A SNORA44 TMEM50A CC2D2A AADAC COX7B2 JAKMIP1 SLC34A2 NARS2 THOP1 EPB41 AADACL2 TAPT1 RAB28
MAN1C1 SGTA NKX3-2 LINC01096 LINC01097 EED PPP2R2C RGS12 FAM181B B3GNT6 ACOX3 LOC100129931 SLC2A9 LOC285484 EVC CFAP184 AUNIP MECOM CPZ TMED11P FLJ35816 SPON2 CLRN2 CRYBG2 SLC39A3
QDPR HSP90AB2P WDR1 HGFAC MMP7 MIR4251 LRPAP1 PAFAH2 CCDC81 LOC100505912 PROM1 DOK7 PRR5-ARHGAP8 ADRA2C ADGRA3 TRMT44 MED18 GAK TEX46 GBA3 PRSS23 GPR78 C1QA EFCAB6 MIR3115
LUZP1 KDM1A MIR4419A LINC00339 HTR1D LRP1B PAQR7 ARHGEF10L EVC2 SHISAL1 GABRG1 RNF212 CDC42 PSAPL1

Set: NCI-H2198
disease: carcinoma; small cell lung cancer (lung primary) (Cell Line Ontology, CLO_0008064)
